Organism: Pseudomonas aeruginosa PAO1
Source: Gene Ontology annotations
Aspect: molecular function
Evidence codes: IBA biological aspect of ancestor; IEA electronic annotation

Genes annotated directly (1):
- pslD (biofilm formation protein PslD): enables, IEA; IBA

GO term: polysaccharide transmembrane transporter activity
Enables the transfer of polysaccharides from one side of a membrane to the other. A polysaccharide is a polymer of many (typically more than 10) monosaccharide residues linked glycosidically.
Identifier: GO:0015159
Parent terms: is a carbohydrate transmembrane transporter activity; is a macromolecule transmembrane transporter activity
